Transcription factor: HIVEP2 (HIVEP zinc finger 2)
Species: Homo sapiens
Database: ChEA3 tissue library, hematopoietic
Content: genes co-expressed with the factor in samples of this tissue

Co-expressed genes (300):
FP325331.1, RP11-674I16.2, CTAGE4, OR9S24P, TOMM20P2, CTB-60E11.12, ZSCAN23, APBB1, TRPA1, THNSL1, RP11-686D22.6, LMTK2, NELL2, IFITM4P, FAM217B, FUBP1, USP34, TRBJ1-3, RP1-39G22.4, BP-2171C21.2, SVIL2P, NT5DC3, PFN1P9, AC011742.3, SUCLA2P1,
OR9G4, ASNSP3, GPAM, ULBP2, ZBTB37, ANKRD20A18P, RAD54B, TRAV30, RP13-977J11.5, RP11-114F3.2, ZNF585B, PHAF1, COLEC10, YRDC, PLEKHA2, TRIM13, TRAJ1, ITK, SEPTIN9, RP11-19N8.2, ETS1, RP11-131M6.1, KLC1, ARHGAP35, BLK,
RAPGEF1, ZFP36L1, TRAJ2, TRAJ10, SLX1A, RPSAP69, FCMR, CRIP3, PAX5, RETREG3, SPOP, ITPR3, AC023271.1, TRAJ12, SBF1, ARIH2OS, IGHM, FSCN2, TRAFD1, RP11-464I4.1, PLCH2, TRAJ59, CD79A, DDR1, TRAJ3,
CUL4B, CARD11, RP11-303G3.6, ARHGEF5, SRRM2, AEBP1, DCAF5, TRAJ4, NUMA1, LAMA5, TRDV3, PDE4DIPP4, CABIN1, RP11-589F5.4, TRAJ5, TRAJ57, SPTBN5, GSG1L, DDX17, COX7CP1, AC131097.4, BCL9L, CHKB-CPT1B, KLK14, ZNF831,
TRGV2, ZMIZ2, LOC100421166, SLC38A9, ZNF334, CHEK2P2, ASNSP1, ZNF449, NDRG1, FBXO2, MRGPRX4, TRAJ56, SPOCK2, CD19, CTAGE14P, MED13, RP1-172N19.1, ANKRD11, TRBJ1-5, SECISBP2, PLEC, TRAJ58, FAM53B, TRAJ7, ARHGEF34P,
VAV2, TMEM87B, TRPS1, SERPINB3, PALM2AKAP2, KMT2D, BCR, IKZF1, CELSR1, EGFR, SIT1, CD3E, RALGPS2, TLR9, MAPK8IP3, SRCAP, BMF, RP11-158D2.1, CIC, BCL2, PRPF38B, NSUN3, SNRNP70, KLHL11, RP11-382N13.4,
CYTH1, PRR12, AMIGO2, AANAT, TGFBR2, MYO18A, PACS1, SYNRG, IKZF3, TRAJ61, PXDNL, SIPA1L3, NUMB, ALDH1A3, SYNPO, EDIL3, ITGB6, KRT7, ATN1, RP11-788M5.3, CLDN1, ZDHHC8, PERM1, USP30, CDH24,
HIP1R, PXN, PRAG1, KLHL14, RCSD1, SAA1, SH2D5, LEF1, BACH2, RP11-746M1.2, GRB7, NT5E, INTS1, PLXNB1, IRS1, PTHLH, NLRP3P1, BRD2, MID2, SPSB1, LAMA3, ABCB4, TMPRSS11CP, FCRLA, PKP1,
TXLNGY, KRT14, TBC1D9, BTAF1, TRAJ18, CLSTN1, SACK1B, KRT6A, NAGS, KRT5, LAMB3, CXCR4, VOPP1, TRAJ39, KRT17, KRT6B, TARS1, STK39, JADE2, TRAJ29, FHOD3, FAM32BP, SLX1B, GLDC, ITGA6,
PRRC2B, SNAI2, TRAJ14, IL1A, APP, SYVN1, ADGRF4, PERP, PITPNM2, ZFYVE9P2, SLC8A2, ZCCHC18, ERRFI1, GJB3, S100A14, PRPF39, FBXO32, MET, SDC4, TRAJ26, APBB1IP, TBC1D14, MUC6, SKOR1, TCF3,
ST6GALNAC4P1, POM121C, MYO1B, ITGB4, TRAJ30, HSDL1, LOC440461, CDK12, MYH9, DSP, LAMC2, CSDE1, TCL1A, TAP2, AC008522.1, RXRB, OSMR, LCE3D, MCCD1P2, ARAP2, SERPINB5, CD22, TRAJ17, NFE2L1, RGP1,
ISY1-RAB43, PEA15, CRTAM, MAPKBP1, FGFBP1, KLC2, MCPH1, PMEPA1, SFN, S100A2, KRT19, AHDC1, LAMB2, MAPK6P3, PRRC2A, HNRNPUL2, HSFX1, HPS5, MARK2, POLR2A, ITGB1, RALGAPB, PLCG1, MS4A1, BRD4
